microRNA set: GO0001561 fatty acid alpha oxidation
Species: Mus musculus
Database: miEAA, miRWalk GO mature

microRNAs (1):
mmu-miR-136-5p
